Bartter disease type 3
Drosophila melanogaster, Alliance of Genome Resources disease annotations

A Bartter disease that has material basis in homozygous or compound heterozygous mutation in the kidney chloride channel B gene (CLCNKB) on chromosome 1p36.

Identifier: DOID:0110144
Synonyms: BARTS3; Bartter syndrome, classic; Bartter syndrome, type 3
Parent terms: is a Bartter disease
Evidence codes: IEA electronic annotation

Associated genes (1):
- ClC-a (Chloride channel-a): implicated via orthology, IEA based on CLCNKB (Hsa), Clcnkb (Mmu)
